# taf7l

Organism: Homo sapiens
Source: Harmonizome dataset GeneRIF Biological Term Annotations
Set type: biological term
Association: gene-biological term associations from literature-supported statements describing functions of genes
Measurement: association by literature curation

TAF7-like RNA polymerase II, TATA box binding protein (TBP)-associated factor, 50kDa. This gene is similar to a mouse gene that encodes a TATA box binding protein-associated factor, and shows testis-specific expression. The encoded protein could be a spermatogenesis-specific component of the DNA-binding general transcription factor complex TFIID. Alternatively spliced transcript variants encoding different isoforms have been found for this gene. [provided by RefSeq, Dec 2009] (NCBI Entrez Gene Database, 54457)

Genes (4):
TAF7L, PIWIL2, OIP5, AURKC
